HOXA9 human tf ARCHS4 coexpression
Homo sapiens, Enrichr library ARCHS4 TFs Coexp

Set type: genes whose expression correlates most with the named gene across public RNA-seq samples
Resource: http://amp.pharm.mssm.edu/archs4

Genes (299):
RP11-382B18.5 AC012314.2 IGHJ1 RPL18 BRPF1 RP11-834C11.7 SPINK2 NKX2-3 RBM42 IRF5 RPS2 RNF220 DYTN ARHGDIB SLFN11 ORAI3 ABHD14B SLC2A5 LSM7 HOXB3 ZNHIT2 AC018892.9 NMI C1QBP FOXC1
TFEC HOXD11 TRABD ZNF768 JMJD8 FAM30B CRYGD HTR1F CD164 IL12RB2 HHEX HMG20B YDJC PSMB10 HOXB2 RFX8 NAPRT MPG EXOSC5 GOLGA8N RPS3A SLC39A3 HLA-DMA TEC HOXB5
RNF40 LAIR1 KCNK17 RNASEH2B RPS6 ARL6IP4 ADAM28 RFLNB GOLGA8J PRR22 BCOR RPS2P7 MAF1 PPAN MYO15B HOXB6 FLT3 RGS19 NKAIN2 CPXM1 CHST13 HSH2D BSPRY URB2 INKA1
ITGA4 IRF2BP2 PXMP2 MYB RNPS1 NPR3 SRSF2 MZB1 CLEC11A GCSAML RPS2P28 PRMT2IP AC012314.3 FUT4 CDK6 ECH1 IRS4 AMIGO3 FPGS TARBP1 PRL AC012314.4 NKAPP1 FLI1 POLD2
COMMD7 FAM30C SELL FES FAM216A ULK3 NME4 TRAPPC6A ZBED3 STAG3L3 ICAM4 SRRT GOLGA8M CALHM6 AC012314.5 HOXA10 IRF2BP1 CAT ACSS1 AVP NUCB2 ERG ATP8B4 WASF2 RPL18A
SNRPB LYL1 STUB1 AC012314.6 EEF1G HOXA7 VAMP8 TRPC2 AIF1 CYTL1 EWSR1 MPL SPNS3 HOXC4 UBA7 STING1 HLX HOXA11 TNFSF4 DUS3L TTC24 KLHL15 AK2 CCDC97 ADA
NFE2 EIF3E GEMIN4 OR52N4 RAB37 BMI1 SCAMP2 RPS8 UCN TSPAN32 HOXA3 GTF3A STAG3L2 ZNF703 HOXA13 LAT2 ASB13 LRRC70 CDT1 BAHCC1 SEPTIN6 ERLIN2 TMEM160 EIF4EBP3 THOC6
RPL29 LMO2 TACC3 HNRNPL DDO NENF EMID1 TMIGD2 TSC22D3 RPS2P5 EGFL7 ANKRD28 BRD2 PRSS21 TMEM102 NRIP1 PTPRCAP ISL2 PRSS57 C3orf80 FOS PM20D2 LRRC75A H1-10 GNA15
RPS4X RP11-420K14.2 MAPKAPK3 EMB SMIM24 AC012314.1 CD34 HOXD13 DYNLT5 ELMO1 IGHJ3 BTF3 HOXD10 CARD9 PRAM1 ZFAND2B CERKL MACROH2A1 MFNG MAZ CTSG COL24A1 PLD4 SYK TMEM220
RNASEH2C MSRB3 RASSF1 CNBP CBFA2T3 GAPT HOXA4 RPL10A WRNIP1 GUCY1A1 GATA2 RUNX1 TP53I13 ZNRF2P1 ETS2 CD244 HOXB9 SDHA SMIM3 P2RX1 AVPR1B ICAM3 AC010970.2 SLC17A9 SPN
ZFP36L2 RPS2P46 MRPL16 RPL12 KRT8P26 RPL3 CD74 IQGAP2 SERPINB1 NLE1 GFI1 SCAND1 PGBD4P1 PKN3 HOXA5 RGL4 RCSD1 YBX3 RPL5 TLX1 SMIM10L1 ARMH1 PARVG C9orf43 RP6-24A23.6
COMT HOXC9 ANGPT1 IGHJ2P QTRT1 PYCARD RPS15 NIPAL2 NKX2-4 TPT1 AOX3P TRMT2A ANXA2R SNRPA IFRD2 DIPK1B ST8SIA6 RAB8A PNRC1 DUSP1 HSD17B8 PRKG2 PROM1 SRSF9
